NONHSAG000545
Homo sapiens, miEAA, NPInter mature

microRNAs (3):
hsa-miR-452-3p, hsa-miR-4676-3p, hsa-miR-892c-3p
